Dihydrolipoyl dehydrogenase complex
Homo sapiens, Enrichr library Jensen COMPARTMENTS

Set type: proteins located in a subcellular compartment
Resource: http://compartments.jensenlab.org/

Genes (9):
BCKDHA BCKDHB BCKDK DBT DHTKD1 DLD DLST OGDH OGDHL
